# H103

Organism: Homo sapiens
Source: Harmonizome dataset DepMap CRISPR Gene Dependency
Set type: cell line
Association: gene-cell line associations by sensitivity of cell line to gene knockdown
Measurement: relative cell proliferation

Oral Cavity Squamous Cell Carcinoma cell line (Cancer Dependency Map)

Genes (224):
APTX, EEF2K, NPTXR, NOTCH2, NR3C1, MAP1A, GZMB, KRT27, TP53BP1, POC5, TMEM87A, ADCY4, CCDC97, EPCIP, PLPPR2, RBBP7, GANC, IL3, CBY1, DYNC1LI2, P2RY6, FIG4, OR6C2, IGSF23, TOPORS,
MATN4, SUN2, NPDC1, FAM81A, DPH5, CD160, KREMEN1, PIP, C19orf44, APBA2, OR2Z1, TP63, ZW10, ZNF514, TEC, ZNF648, ASB13, HEBP2, LTB4R2, RAB5C, RYR3, NBR1, TSC1, PRDM15, POFUT1,
JPH4, CWF19L1, WFIKKN2, NOVA1, GPR158, CEP126, GRK7, S100Z, SYT11, ZDHHC24, FBXO10, IRF2BP2, TXNDC9, MDP1, SERINC4, CKAP2L, CAMSAP2, SPIC, POC1B, ANXA6, CRIPT, RIMBP3, SMPD1, RGS11, SPINK4,
AKIP1, UBE2V2, MROH7, KLF9, ASB15, PI16, RIMS4, RASL10A, H1-1, CIBAR2, ANKRD53, OSBPL9, VAMP8, AKAP6, JMJD7, DIS3L, SHMT1, ASB14, OR6K2, KIF22, WDR86, POC1A, PFDN4, VAC14, IRGC,
STRC, ITGB1, OR10K2, TRIP13, ARMC6, TIAL1, HOXA9, TESPA1, HOXA6, TAMALIN, TMEM62, OR2D2, ALX3, GNLY, MCPH1, MPPE1, LARP4, MARK2, GLTP, ISG15, TFE3, MYL6, STEEP1, ANO1, CNOT11,
ZSCAN29, FUBP1, GPR84, LIPJ, SLPI, PBRM1, SUCLG1, RMC1, RHBDL3, CLEC4F, HTR2B, SEZ6L, MUC16, TANC1, CBX7, FRMPD2, RAPSN, LRRFIP1, HSPA13, NGLY1, LARP1, LCE3A, OLFM2, PITRM1, TBX6,
CFAP410, OR2A12, NANOS3, VWA7, NKTR, DOCK9, PTDSS1, TEKT4, IGHMBP2, HMG20A, NPC2, NKAPD1, ZNF180, USP18, FAM171A2, GAS2L2, PAX2, UGCG, DNAL4, MMP20, OSBPL7, GRAMD1C, RCE1, SCAF11, GRIN3A,
GAS2, TSSK4, VPS53, ANKRD16, RNASEH1, IP6K1, EGFR, BHLHA15, CETN2, CFAP263, SLC10A6, PMVK, ZNHIT1, SSBP2, LRRC51, HJV, FAM167B, VPS35L, HERC2, C14orf93, CCDC12, BCDIN3D, COL5A3, PRKD1, WDR4,
ZNRD2, SCGB1D1, SQOR, GGT7, OR5M3, SNRPA, TSC2, ADORA2A, TESMIN, ABHD15, STAG2, ZNF20, ARHGEF7, CTNNA1, SEMA4C, EGLN1, ARF1, TMCO6, ZFP92, BARHL1, GPR6, AVEN, YPEL1, SUCLA2

Link: https://depmap.org/portal/cell_line/ACH-001346
